GO term: transmembrane transporter activity
Species: Homo sapiens
Database: Gene Ontology annotations
Description: Enables the transfer of a substance, usually a specific substance or a group of related substances, from one side of a membrane to the other.
Identifier: GO:0022857
Parent terms: is a transporter activity
Child terms with annotated genes: amine transmembrane transporter activity (8); neurotransmitter transmembrane transporter activity (20); water transmembrane transporter activity (18); monoatomic ion transmembrane transporter activity (763); molybdate ion transmembrane transporter activity (1); bicarbonate transmembrane transporter activity (32); nitrate transmembrane transporter activity (1); carbohydrate transmembrane transporter activity (39); polyol transmembrane transporter activity (12); amino acid transmembrane transporter activity (101); polyamine transmembrane transporter activity (11); urea transmembrane transporter activity (8); nucleobase transmembrane transporter activity (11); choline transmembrane transporter activity (17); heme transmembrane transporter activity (9); efflux transmembrane transporter activity (17); organophosphate ester transmembrane transporter activity (54); quaternary ammonium group transmembrane transporter activity (14); alcohol transmembrane transporter activity (8); nucleobase-containing compound transmembrane transporter activity (59); oxidative phosphorylation uncoupler activity (5); toxin transmembrane transporter activity (6); passive transmembrane transporter activity (503); active transmembrane transporter activity (430); macromolecule transmembrane transporter activity (30); nitric oxide transmembrane transporter activity (1); carbon dioxide transmembrane transporter activity (5); oligopeptide transmembrane transporter activity (13); xenobiotic transmembrane transporter activity (29); carboxylic acid transmembrane transporter activity (194); modified amino acid transmembrane transporter activity (34); vitamin transmembrane transporter activity (35); lipid transmembrane transporter activity (58); acetate ester transmembrane transporter activity (4); azole transmembrane transporter activity (14); carbohydrate derivative transmembrane transporter activity (58); sulfur compound transmembrane transporter activity (63); salt transmembrane transporter activity (11); peptide transmembrane transporter activity (7); dimethylarginine transmembrane transporter activity (1)
Aspect: molecular function
Further genes annotated only to more specific terms: 920
Evidence codes: EXP inferred from experiment; IBA biological aspect of ancestor; IDA direct assay; IEA electronic annotation; IGI genetic interaction; IMP mutant phenotype; ISS sequence or structural similarity; NAS non-traceable author statement; TAS traceable author statement

Genes annotated directly (47):
- ABCB1 (ATP binding cassette subfamily B member 1): enables, ISS (part of xenobiotic transport across blood-brain barrier; has input huperzine A)
- ABCB9 (ATP binding cassette subfamily B member 9): enables, IDA PMID:18434309
- ABCC11 (ATP binding cassette subfamily C member 11): enables, IDA PMID:15537867
- ABCC2 (ATP binding cassette subfamily C member 2): enables, TAS PMID:7559771; IEA
- ABCC5 (ATP binding cassette subfamily C member 5): enables, TAS PMID:9827529; TAS
- ABCG2 (ATP binding cassette subfamily G member 2 (JR blood group)): enables, ISS (has input mitoxantrone; part of xenobiotic transport across blood-brain barrier)
- ANKH (ANKH inorganic pyrophosphate transport regulator): enables, IDA PMID:11326272; IEA
- AQP1 (aquaporin 1 (Colton blood group)): enables, IDA PMID:17012249
- ATP1B4 (ATPase Na+/K+ transporting family member beta 4): enables, TAS PMID:10456317
- OSCP1 (organic solute carrier partner 1): enables, IMP PMID:16006562
- RALBP1 (ralA binding protein 1): enables, IDA (has input S-(2,4-dinitrophenyl)glutathione) PMID:10924126; IDA (occurs in erythrocyte) PMID:11437348
- SLC11A2 (solute carrier family 11 member 2): enables, IGI with UniProtKB:Q10177 PMID:12475959
- SLC17A3 (solute carrier family 17 member 3): enables, IDA PMID:20810651; IEA
- SLC19A1 (solute carrier family 19 member 1): enables, ISS (has input methyltetrahydrofolate; has target end location retinal blood vessel endothelial cell; has target start location external side of plasma membrane; has target end location cytoplasmic side of plasma membrane); IEA
- SLC22A1 (solute carrier family 22 member 1): enables, IDA PMID:11408531; IDA PMID:11907186; IDA PMID:15389554; IDA PMID:17460754; 8 more
- SLC22A11 (solute carrier family 22 member 11): enables, IDA PMID:11907186; IDA PMID:15102942; IDA PMID:15291761; IDA PMID:18501590; 2 more
- SLC22A16 (solute carrier family 22 member 16): enables, IDA PMID:12089149; IDA PMID:15963465; IDA PMID:20037140; IEA; 1 more
- SLC22A17 (solute carrier family 22 member 17): enables, TAS; IEA; IBA
- SLC22A2 (solute carrier family 22 member 2): enables, IDA PMID:11907186; IDA PMID:12089365; IDA PMID:12395288; IDA PMID:12538837; 12 more
- SLC22A3 (solute carrier family 22 member 3): enables, IDA PMID:10966924; IDA PMID:16024787; IDA PMID:17460754; EXP PMID:19141712; 7 more
- SLC22A5 (solute carrier family 22 member 5): enables, IDA (part of sodium-dependent organic cation transport; occurs in colon epithelial cell; occurs in apical plasma membrane; has input CHEBI:191852; has output CHEBI:191852) PMID:18005709; IEA
- SLC22A6 (solute carrier family 22 member 6): enables, IDA PMID:10049739; IDA PMID:16024787; IMP (occurs in proximal tubule) PMID:22169006; IDA PMID:26377792; 3 more
- SLC22A7 (solute carrier family 22 member 7): enables, IDA PMID:18216183; IDA PMID:25904762; IDA PMID:26377792; IDA PMID:28945155; 3 more
- SLC22A8 (solute carrier family 22 member 8): enables, IDA PMID:11907186; IDA PMID:14675047; IDA PMID:22108572; IDA PMID:23832370; 5 more
- SLC22A9 (solute carrier family 22 member 9): enables, IDA PMID:17393504; IEA; IBA
- SLC25A16 (solute carrier family 25 member 16): enables, IGI with SLC25A42 (has input 3'-dephospho-CoA(2-)) PMID:36316571
- SLC29A3 (solute carrier family 29 member 3): enables, IDA PMID:19164483; IEA
- SLC29A4 (solute carrier family 29 member 4): enables, IDA PMID:16099839; IDA (has target start location external side of plasma membrane; has target end location cytoplasmic side of plasma membrane; has input (R)-N-Methylsalsolinol) PMID:26376205; IDA (has target start location external side of plasma membrane; has target end location cytoplasmic side of plasma membrane; has input N-methyl-4-phenylpyridinium) PMID:26376205; IEA
- SLC2A9 (solute carrier family 2 member 9): enables, TAS; IEA
- SLC35F2 (solute carrier family 35 member F2): enables, IDA (part of tRNA queuosine(34) biosynthetic process from salvaged queuine; occurs in plasma membrane; has input queuine; has output queuine) PMID:40526720; IDA (part of tRNA queuosine(34) biosynthetic process from salvaged queuosine or its precursors; occurs in plasma membrane; has input queuosine; has output queuosine) PMID:40526720; IEA
- SLC39A1 (solute carrier family 39 member 1): enables, TAS PMID:10610721
- SLC41A1 (solute carrier family 41 member 1): enables, IMP PMID:22031603; IDA PMID:23661805; IDA PMID:23976986; ISS; 1 more
- SLC46A3 (solute carrier family 46 member 3): enables, IMP PMID:26631267; IEA; IBA
- SLC47A1 (solute carrier family 47 member 1): enables, IDA PMID:16330770; IDA PMID:17509534; IDA PMID:21128598; TAS
- SLC47A2 (solute carrier family 47 member 2): enables, IDA PMID:16807400; TAS; IBA
- SLC51A (solute carrier family 51 member A): enables, IBA; IEA
- SLC75A1 (solute carrier family 75 member 1): enables, IDA PMID:18638446; IEA; IBA
- SLC7A8 (solute carrier family 7 member 8): enables, IDA PMID:12117417; IEA
- SLCO1A2 (solute carrier organic anion transporter family member 1A2): enables, IDA PMID:10873595; IDA PMID:19129463; IDA PMID:25132355; TAS PMID:9007731; 2 more
- SLCO1B1 (solute carrier organic anion transporter family member 1B1): enables, IDA PMID:10873595; IDA PMID:19129463; IDA PMID:26383540; IEA
- SLCO1B3 (solute carrier organic anion transporter family member 1B3): enables, TAS PMID:10779507; IDA PMID:19129463; IDA PMID:26383540; IEA
- SLCO1C1 (solute carrier organic anion transporter family member 1C1): enables, IDA PMID:19129463; IEA
- SLCO2B1 (solute carrier organic anion transporter family member 2B1): enables, IDA PMID:10873595; IDA PMID:11159893; IDA PMID:11932330; IDA PMID:12409283; 13 more
- SLCO3A1 (solute carrier organic anion transporter family member 3A1): enables, IDA PMID:10873595; IDA PMID:19129463
- SLCO4A1 (solute carrier organic anion transporter family member 4A1): enables, IDA PMID:10873595; IDA PMID:19129463; IEA
- SLCO4C1 (solute carrier organic anion transporter family member 4C1): enables, IDA PMID:19129463; IEA
- UCP1 (uncoupling protein 1): enables, IDA PMID:24196960; IEA

Genes annotated directly: enables, IEA (121):
A0ABB0MV19, ABCC1, ABCC3, ABCC4, ABCC6, ABCC9, ASIC1, FLVCR1, FLVCR2, GJA1, MFSD1, MFSD8, MMGT1, SLC12A1, SLC12A2, SLC12A3, SLC12A4, SLC12A5, SLC12A6, SLC12A7, SLC12A9, SLC13A1, SLC13A2, SLC13A3, SLC13A5,
SLC15A1, SLC15A2, SLC15A3, SLC15A4, SLC16A1, SLC16A11, SLC16A13, SLC16A14, SLC16A2, SLC16A3, SLC16A4, SLC16A5, SLC16A6, SLC16A7, SLC16A8, SLC16A9, SLC17A5, SLC17A6, SLC17A7, SLC17A8, SLC17A9, SLC18A1, SLC18A2, SLC18A3, SLC18B1,
SLC22A4, SLC23A1, SLC23A2, SLC23A3, SLC2A1, SLC2A10, SLC2A11, SLC2A12, SLC2A13, SLC2A14, SLC2A2, SLC2A3, SLC2A4, SLC2A5, SLC2A7, SLC2A8, SLC35F1, SLC35F6, SLC37A1, SLC37A2, SLC37A3, SLC37A4, SLC41A2, SLC43A1, SLC43A2,
SLC44A1, SLC44A4, SLC45A1, SLC45A2, SLC45A3, SLC45A4, SLC49A3, SLC49A4, SLC51B, SLC5A1, SLC5A10, SLC5A11, SLC5A12, SLC5A2, SLC5A3, SLC5A5, SLC5A6, SLC5A7, SLC5A8, SLC60A1, SLC60A2, SLC67A1, SLC71A3P, SLC7A1, SLC7A10,
SLC7A11, SLC7A13, SLC7A14, SLC7A2, SLC7A3, SLC7A4, SLC7A5, SLC7A5P1, SLC7A5P2, SLC7A6, SLC7A7, SLC7A9, SLCO1B3-SLCO1B7, SLCO1B7, SLCO2A1, SLCO5A1, SV2A, SV2B, SV2C, TIMM23, TIMM23B

Genes annotated directly: enables, IEA; IBA (34):
SLC13A4, SLC15A5, SLC16A10, SLC16A12, SLC17A1, SLC17A2, SLC17A4, SLC22A10, SLC22A12, SLC22A13, SLC22A14, SLC22A15, SLC22A20P, SLC22A23, SLC22A24, SLC22A25, SLC22A31, SLC2A6, SLC33A2, SLC44A2, SLC44A3, SLC44A5, SLC46A1, SLC46A2, SLC5A4,
SLC5A9, SLC67A2, SLC71A1, SLC71A2, SPNS1, SPNS2, SPNS3, SVOP, SVOPL

Genes annotated directly: enables, IBA (20):
SFXN3 TMEM184A SLC25A45 SLC25A47 SLC10A4 SLC25A11 TMEM184B SLC25A48 SFXN2 LETM2 SLC25A43 SFXN1 SFXN4 SLC35A4 TMEM184C CNNM3 CNNM1 SLC25A27 SLC25A30 SLC35A5

Complexes and other annotated entities (2):
- CatSpermasome complex: enables, NAS PMID:34225353
- Inward rectifying potassium channel complex, Kir6.2-SUR2A: enables, ISS (has input rubidium(1+)) PMID:26621776
